microRNA set: TERF2
Species: Homo sapiens
Database: miEAA, miRTarBase mature

microRNAs (84):
- hsa-miR-106a-3p
- hsa-miR-122-5p
- hsa-miR-1225-3p
- hsa-miR-1228-5p
- hsa-miR-1233-3p
- hsa-miR-124-3p
- hsa-miR-1247-3p
- hsa-miR-1248
- hsa-miR-125a-3p
- hsa-miR-129-5p
- hsa-miR-130a-3p
- hsa-miR-130b-3p
- hsa-miR-139-3p
- hsa-miR-15b-5p
- hsa-miR-1827
- hsa-miR-183-5p
- hsa-miR-203b-3p
- hsa-miR-218-5p
- hsa-miR-23a-3p
- hsa-miR-26b-5p
- hsa-miR-301a-3p
- hsa-miR-301b-3p
- hsa-miR-3120-5p
- hsa-miR-3135b
- hsa-miR-3652
- hsa-miR-3664-5p
- hsa-miR-3666
- hsa-miR-378a-5p
- hsa-miR-3929
- hsa-miR-3934-5p
- hsa-miR-3940-3p
- hsa-miR-4252
- hsa-miR-4295
- hsa-miR-4430
- hsa-miR-4433a-3p
- hsa-miR-4478
- hsa-miR-4522
- hsa-miR-454-3p
- hsa-miR-4635
- hsa-miR-4649-3p
- hsa-miR-4680-5p
- hsa-miR-4683
- hsa-miR-4722-5p
- hsa-miR-4768-3p
- hsa-miR-4793-3p
- hsa-miR-485-5p
- hsa-miR-504-3p
- hsa-miR-508-5p
- hsa-miR-5088-3p
- hsa-miR-5197-5p
- hsa-miR-541-3p
- hsa-miR-542-3p
- hsa-miR-5692a
- hsa-miR-572
- hsa-miR-593-5p
- hsa-miR-6134
- hsa-miR-6510-3p
- hsa-miR-6512-3p
- hsa-miR-654-5p
- hsa-miR-661
- hsa-miR-665
- hsa-miR-6720-5p
- hsa-miR-6742-3p
- hsa-miR-6746-5p
- hsa-miR-6776-5p
- hsa-miR-6790-3p
- hsa-miR-6808-5p
- hsa-miR-6821-3p
- hsa-miR-6849-3p
- hsa-miR-6884-5p
- hsa-miR-6888-3p
- hsa-miR-6888-5p
- hsa-miR-6893-5p
- hsa-miR-7158-3p
- hsa-miR-7160-5p
- hsa-miR-7162-3p
- hsa-miR-764
- hsa-miR-766-3p
- hsa-miR-767-5p
- hsa-miR-7703
- hsa-miR-7854-3p
- hsa-miR-92a-3p
- hsa-miR-940
- hsa-miR-96-5p
